# Selenocompound metabolism

Organism: Mus musculus
Source: miEAA, KEGG mature

microRNAs (9):
- mmu-miR-26a-5p
- mmu-miR-301b-3p
- mmu-miR-124-3p
- mmu-miR-488-3p
- mmu-miR-34b-5p
- mmu-miR-703
- mmu-miR-3103-3p
- mmu-miR-19b-3p
- mmu-miR-471-3p
